Set: MELATONIN
Species: Homo sapiens
Database: Enrichr library DGIdb Drug Targets 2024
Set type: protein targets of a drug or compound
Resource: https://dgidb.org/

Genes (24):
AANAT, ALOX5, BAX, BGLAP, CYP1A2, CYP3A4, CYP3A43, CYP3A7, GCLM, GFAP, GHRH, IFNG, MAOB, MAP2, MTNR1A, MTNR1B, MYC, PER1, PIK3CG, PRL, RARA, RORA, TGFB1, TMSB10
